# magnesium ion transport

Organism: Caenorhabditis elegans
Source: Gene Ontology annotations
Aspect: biological process
Evidence codes: IBA biological aspect of ancestor; IDA direct assay; IEA electronic annotation; IGI genetic interaction

The directed movement of magnesium (Mg) ions into, out of or within a cell, or between cells, by means of some agent such as a transporter or pore.

Genes annotated directly (4):
- cnnm-3 (Metal transporter cnnm-3): involved in, IGI with cnnm-1 PMID:27564576; IEA
- cnnm-1 (Metal transporter cnnm-1): involved in, IGI with cnnm-3 PMID:27564576; IEA
- unc-105 (Degenerin-like protein unc-105): involved in, IDA PMID:9655510
- nipa-1 (Magnesium transporter NIPA2): involved in, IEA; IBA

Further genes annotated to more specific terms (2):
ZK686.3 D1007.15

Identifier: GO:0015693
Parent terms: is a metal ion transport
Child terms with annotated genes: magnesium ion transmembrane transport (3)
